VPS39 (Homo sapiens): relations recorded in curated interaction databases

VPS39 interacts with AP3D1 (BioGRID) [PMID 21411634]; APOA1 (IntAct) [PMID 34706264]; BCAR1 (IntAct) [PMID 28007913]; BORCS6 (IntAct) [PMID 34706264]; CDK2 (BioGRID) [PMID 21319273]; CHCHD4 (BioGRID) [PMID 33961781]; EDEM1 (BioGRID) [PMID 32423001]; EPN3 (IntAct/BioGRID) [PMID 26186194, 28514442, 33961781]; FAXC (BioGRID) [PMID 33961781]; FMR1 (IntAct) [PMID 31413325]; GDF3 (BioGRID) [PMID 33961781]; HOOK1 (BioGRID) [PMID 18799622]; IL1R1 (BioGRID) [PMID 33961781]; MECOM (BioGRID) [PMID 23858473]; MKI67 (IntAct/BioGRID) [PMID 26949251]; NDEL1 (IntAct) [PMID 31413325]; NFRKB (BioGRID) [PMID 35271311]; NME8 (BioGRID) [PMID 33961781]; NOTCH1 (IntAct/BioGRID) [PMID 23022380]; NPAT (IntAct/BioGRID) [PMID 28514442]; NTRK1 (BioGRID) [PMID 25921289]; PLEKHM1 (IntAct/BioGRID) [PMID 33452816]; PRPF40A (BioGRID) [PMID 35271311]; RAB7A (IntAct/BioGRID) [PMID 25445562, 33947832]; RBM25 (BioGRID) [PMID 35271311].
VPS39 interacts with RILP (IntAct/BioGRID) [PMID 25445562]; RPS6KC1 (IntAct/BioGRID) [PMID 28514442]; RUNX1 (IntAct) [PMID 35914814]; S100A4 (BioGRID) [PMID 33961781]; SIRT6 (BioGRID) [PMID 34244565]; SNW1 (BioGRID) [PMID 25908847]; SPATA1 (IntAct/BioGRID) [PMID 28514442]; STAT3 (IntAct/BioGRID) [PMID 25814554]; STX17 (IntAct/BioGRID) [PMID 24554770, 33422265]; STX4 (IntAct) [PMID 34706264]; TFIP11 (IntAct/BioGRID) [PMID 32296183]; TOP3B (BioGRID) [PMID 35748872]; TRIM67 (BioGRID) [PMID 36215168]; UAP1 (BioGRID) [PMID 22939629]; UBXN6 (BioGRID) [PMID 22939629]; USP54 (IntAct/BioGRID) [PMID 28514442, 33961781]; UVRAG (BioGRID) [PMID 18552835, 25533187]; VIPAS39 (BioGRID) [PMID 22939629]; VIRMA (BioGRID) [PMID 29507755]; VPS11 (IntAct/BioGRID) [PMID 22939629, 23901104, 26186194, 26463206, 28514442, 32296183 and 3 more]; VPS16 (IntAct) [PMID 33422265]; VPS18 (IntAct/BioGRID) [PMID 33422265]; VPS33A (IntAct) [PMID 33422265]; VPS41 (IntAct/BioGRID) [PMID 33422265]; XPO6 (BioGRID) [PMID 22939629].
VPS39 interacts with ZNF263 (IntAct/BioGRID) [PMID 28514442, 33961781]; ZNF655 (BioGRID) [PMID 35271311]; ZUP1 (BioGRID) [PMID 29576527].
VPS39 is in a complex with EEA1 (CORUM) [PMID 16143105]; HOOK1 (CORUM) [PMID 18799622]; RAB5A (CORUM) [PMID 16143105]; VPS11 (IntAct/CORUM) [PMID 14681455, 16143105, 23351085, 24554770, 26463206, 29778605]; VPS16 (IntAct/CORUM) [PMID 14681455, 16143105, 23351085, 24554770, 26463206, 29778605]; VPS18 (IntAct/CORUM) [PMID 14681455, 16143105, 23351085, 24554770, 26463206, 29778605]; VPS33A (IntAct/CORUM) [PMID 14681455, 23351085, 24554770, 26463206, 29778605]; VPS41 (IntAct/CORUM) [PMID 14681455, 23351085, 24554770, 26463206, 29778605].